sucrose:proton symporter activity
Homo sapiens, Gene Ontology annotations

Enables the transfer of a solute or solutes from one side of a membrane to the other according to the reaction: sucrose(out) + H+(out) = sucrose(in) + H+(in).

Identifier: GO:0008506
Synonyms: sucrose:hydrogen symporter activity
Parent terms: is a carbohydrate:proton symporter activity; is a sucrose:monoatomic cation symporter activity
Aspect: molecular function
Evidence codes: IBA biological aspect of ancestor; IEA electronic annotation; ISS sequence or structural similarity

Genes annotated directly (4):
- SLC45A1 (solute carrier family 45 member 1): enables, IBA
- SLC45A2 (solute carrier family 45 member 2): enables, ISS; IBA; IEA
- SLC45A3 (solute carrier family 45 member 3): enables, ISS; IBA; IEA
- SLC45A4 (solute carrier family 45 member 4): enables, ISS; IBA
